Organism: Mus musculus
Source: miEAA, GO Annotations indirect mature

microRNAs (1):
- mmu-miR-124-3p

microRNA set: positive regulation of metanephric ureteric bud development (GO:2001076)
